Delirium
Homo sapiens, Enrichr library GeDiPNet 2023

Set type: genes associated with a disease
Resource: http://gedipnet.bicnirrh.res.in/

Genes (17):
- TH (tyrosine hydroxylase)
- DRD3 (dopamine receptor D3)
- IGF1 (insulin like growth factor 1)
- MT-TE (mitochondrially encoded tRNA glutamic acid)
- SLC25A13 (solute carrier family 25 member 13)
- CXCL8 (C-X-C motif chemokine ligand 8)
- NAGS (N-acetylglutamate synthase)
- MMACHC (metabolism of cobalamin associated C)
- FIG4 (FIG4 phosphoinositide 5-phosphatase)
- DNMT1 (DNA methyltransferase 1)
- APOE (apolipoprotein E)
- IL1RN (interleukin 1 receptor antagonist)
- IL6 (interleukin 6)
- SLC6A3 (solute carrier family 6 member 3)
- LIF (LIF interleukin 6 family cytokine)
- DRD2 (dopamine receptor D2)
- PRDX1 (peroxiredoxin 1)
